PTAR1
Homo sapiens, miEAA, miRTarBase mature

microRNAs (59):
hsa-miR-155-5p hsa-miR-210-3p hsa-miR-30b-5p hsa-miR-3942-5p hsa-miR-34b-5p hsa-miR-548f-3p hsa-miR-376b-5p hsa-miR-4495 hsa-miR-1266-3p hsa-miR-376c-5p hsa-miR-5582-3p hsa-miR-8056 hsa-miR-195-3p hsa-miR-8066 hsa-miR-30a-5p hsa-miR-3161 hsa-miR-1827 hsa-miR-380-3p hsa-miR-2682-5p hsa-miR-367-3p hsa-miR-363-3p hsa-miR-548ar-3p hsa-miR-4793-5p hsa-miR-92a-3p hsa-miR-15b-5p
hsa-miR-7703 hsa-miR-548a-3p hsa-miR-379-3p hsa-miR-4491 hsa-miR-135b-3p hsa-miR-8065 hsa-miR-449c-5p hsa-miR-411-3p hsa-miR-6783-5p hsa-miR-4325 hsa-miR-30d-5p hsa-miR-92b-3p hsa-miR-4803 hsa-miR-30e-5p hsa-miR-25-3p hsa-miR-891b hsa-miR-599 hsa-miR-4662a-3p hsa-miR-4657 hsa-miR-1206 hsa-miR-1-3p hsa-miR-4703-5p hsa-miR-21-5p hsa-miR-7-5p hsa-miR-3691-5p
hsa-miR-32-5p hsa-miR-548az-3p hsa-miR-15a-5p hsa-miR-548e-3p hsa-miR-374a-5p hsa-miR-4704-3p hsa-miR-4752 hsa-miR-30c-5p hsa-miR-16-2-3p
